Organism: Mus musculus
Source: miEAA, miRTarBase mature

microRNAs (3):
mmu-miR-136-5p, mmu-miR-15a-5p, mmu-miR-26a-5p

microRNA set: Sh3pxd2b
